# EBF2 (EBF transcription factor 2)

Organism: Homo sapiens
Source: ChEA3 tissue library, osteoblast
Content: genes co-expressed with the factor in samples of this tissue

Co-expressed genes (300):
ADAMTSL2, AC007560.1, TAS2R2, PLP1, RABL3, THBS4, AGMO, CSRNP3, SOBP, CAV1, SEMA3E, HSPB6, TSHR, PTGER2, TEX2, ARHGAP6, C6, MTND5P32, TM4SF18, AC226119.4, KRT223P, TTC41P, ARL1, OR10AB1P, ITGA10,
CADM3, PCDH9, FMO1, NCBP2L, EXTL2P1, RP11-430A19.2, SCUBE2, ANGPTL7, NEBL, RP11-475C16.1, CYP4F27P, CMTM8, CORIN, CIDEC, TMEM196, RP11-535I24.2, SSTR5, CCDC192, ACKR1, VSNL1, GSTO3P, CHRDL2, FKBP4P1, RARRES2P2, DSC3,
RXFP2, TRDC, JCHAIN, CCL13, SLC16A12, CLEC3B, RBM46, ALDH1A2, PDGFRL, RP11-810P12.1, SLCO6A1, MMP13, OPN3, CTD-2647E9.1, AGTR1, MDGA2, OR7E87P, PPP1R1C, KDR, KLF5, C8orf89, RP11-18M17.1, RP1-199J3.5, KCNK1, RP11-467L19.8,
ANGPT1, SLPI, PRG4, OR5P4P, ADRA2C, AC008155.2, LRRC71, CTXN3, AC006335.2, RP11-529I21.2, RYBP, ZNF402P, CPM, SNX18P27, LRRC77P, FMO2, SPOCK1, PRAC1, CILP2, GPHRA, CTAG1A, SCARA5, RP11-350D17.3, SRPX2, NEFL,
PTX3, RP11-12M9.3, RNASE4, CCDC170, MME, CYP4F62P, ABCB11, RP11-356C4.6, LRRTM3, AC004692.5, RAD51AP2, CERS6, ADRA2A, TLE6, OTC, RP11-153M7.1, FKBP5, MRPS21P3, TMEM39A, RP11-241I20.4, Z83313.1, EXOC5P1, TSPAN5, PRPH2, KLRC4-KLRK1,
ST13P12, CD164, PCBP3, HINT1P1, ATP4B, NR2F2, RPL19P13, FAR2P2, CHI3L1, FEZ2, TP53I11, AKR1C8, GPC5, CDH20, KHDRBS3, SLC7A10, FOXO1, PI15, TIMP4, RCN1, FABP4, SPTY2D1, SULT1E1, CTC-326K19.6, UBFD1,
RP11-566F5.1, TMEM263, RPL21P110, PDZD2, NR2F1, PGM1, HAND2, HS3ST4, SERPINF1, CLIC4, SMIM3, MMP7, GALNTL5, RPS7P8, EPHB3, EMB, OR7E22P, MEX3C, LDLRAD3, MTCO2P30, PRDX4, IKZF2, RCOR1, NAALAD2, PTGFR,
RP1-309K20.6, KLF2P1, METTL21C, FAR2P1, SHISA6, APOC4-APOC2, FIBIN, PPIAP25, NGLY1, MCFD2, SUCO, SOCS5, ENG, SMIM21, C11orf86, RPS23P2, HMGB1P11, CTC-455F18.3, MYZAP, OFD1P2Y, MBOAT2, DCTN4, TUSC3, NPAS2, BLOC1S5,
RP3-514P16.1, RP11-483K5.2, PKN2, CCDC110, CH507-9B2.4, SOX9, GPR88, PPP3CB, CFL1P6, RPL34P6, PCDHAC2, HOXA13, CCNI2, DRC2, GCOM1, HOXD1, PLAC1, RPL6P25, TMEM9B, SESN1, BRINP1, MGST1, CLINT1, EFHB, USO1,
CRP, RP11-451M19.2, RBPJ, ROR2, TBL1X, LVRN, SLC44A1, DSC2, RP1-152L7.5, UBE2R2, ABITRAM, KDELR2, MAOB, PCDHGA3, RP4-559A3.7, PRRC1, RP11-796G6.1, RP11-652G5.2, LAMA2, A3GALT2, RP11-293D9.2, PIAS3, NRP1, RP11-130L8.3, TSPAN8,
KCND1, STMN2, SNX6, MAP2K6, PDGFD, CTD-3107M8.2, IMPA1P1, TSC22D3, MTMR10, TEX13A, DCPH1, RP11-267D19.2, RPL7AP31, CPEB3, CCDC80, ITGB1, LRRC63, RP11-326C3.16, BUD13P1, SPOCK2, RP5-1106E3.1, CYTL1, CA8, MTCO3P9, RP3-435K13.1,
CPLX4, NFXL1, AKR1C3, GOLPH3, SCX, RP11-255I10.1, EPB41L3, MAPK11, FSTL5, TBX19, RPS3AP43, RP11-386G11.11, ABCC6P2, CASP5, STEAP4, POGLUT2, HSPA8P14, CCL25, ASCL2, TRIL, RALB, DIO3, PDZK1, PDGFC, RP11-159H20.3
